Organism: Homo sapiens
Source: ChEA3 tissue library, liver
Content: genes co-expressed with the factor in samples of this tissue

Co-expressed genes (300):
KIR2DS5 PRF1 FGFBP2 GNLY KIR2DS1 S1PR5 CTSW KRT2 GPR25 GZMH NKG7 IL18RAP GZMB CST7 KIR2DL1 KIR3DL2 FCRL6 ITGB2 CD53 HOPX FCGR3A KIR2DP1 CX3CR1 ARL4C FCRL3
EFHD2 GZMM CORO1A CD247 KIR3DL1 NCR3 SELPLG SH2D1B ZAP70 IL2RG TRGC1 HSH2D MYO1G ARHGEF3 ITK GZMA RUNX3 KIR3DS1 DTHD1 ITGAL LCP1 RAC2 PLAC8 KIR2DL3 HAVCR2
KLRD1 CD300A ITGB7 APOBEC3G TRAF3IP3 KLRG1 TKTL1 ARHGAP25 GNG2 CASP8 RASSF5 PTPRCAP ARHGAP30 NCR1 EMB PTPRC S1PR4 RP11-274E7.2 PTPN6 MYO1F CYTIP ABI3 KLRK1 TBC1D10C LIM2
SH2D2A TRBJ1-5 SEPTIN1 CCND3 STK10 IL10RA DEF6 TRGV7 PRKCH RASAL3 KIR2DS4 TRAV8-5 KLRF1 KIR2DL5B TRGV8 CCL4 KIR2DL5A TRDC THEMIS2 RNF166 FGR OR1D4 FCMR CD2 PTPN4
RP11-807C20.2 JAKMIP1 KIR2DL4 PLCL2 P2RY8 SLAMF7 SASH3 RP11-578F21.10 GPR65 IL12RB1 AC008746.9 LAX1 SAMD3 GLIPR2 AC090154.1 GIMAP7 FYN TMIGD2 LINGO2 PTGER4 HCST LCK SLA AC013264.1 IKZF1
RP11-493E3.2 RASSF1 OR1D5 RP4-742C19.12 SLAMF6 IL16 CD244 TRGV5P PTPN22 TRDJ3 PYHIN1 INPP4A TRBC1 AMZ2P2 CYRIB TMC8 RP1-164L12.1 PIK3R5 ZBP1 PVRIG CYTH1 EIF4A2P1 CYFIP2 ARHGAP45 ITPRIPL1
IL2RB MRGPRX2 HCLS1 RP11-402J7.2 KIR2DS2 MEMO1P4 RP11-277P12.6 GFI1 RP11-587P21.1 CARD11 BIN2 AC010894.4 SUN2 LILRP2 SNX20 NLRC3 LSM3P3 LSM3P2 TNFRSF18 CTD-2027G2.1 KRT73 SRIP2 PPP2R5C RPL39P JAK1
AC016716.1 RP11-441A11.1 RP11-397E7.2 LAT2 RP11-419M24.5 RP11-328L11.1 APBA2 CH17-262O2.2 HMGN2P18 GNPTAB RP11-182I10.2 LSP1 TNFRSF4 RP11-23J18.1 OR1P1 GBP5 ALOX5AP RPS26P54 AC090955.5 DASS-397D15.4 HNRNPA3P15 RP11-244N20.7 DENND2D RP3-418A9.3 TRGV10
RP11-632K20.8 SYTL3 SNRPGP10 RASGRP1 FSD1 RPL21P39 RP11-62C3.8 PRSS30P USP28 MYOM2 STAT4 TRAJ33 CCL4L2 PTGER2 TIGIT H2AZP3 YPEL1 CDC42P5 ADGRE5 RP11-154D3.1 RCSD1 ZFP36L2 RP11-270C12.3 PTBP1P RANP6
NDUFA5P11 INPP5D HENMT1 RP11-413E6.2 MBP AC092601.1 TMEM256P2 SMAP2 HLA-E RAP1B ARHGEF1 RP11-175P19.2 UOX UCP2 TXNP4 RPS3AP35 TRBJ2-2 GSC TRBC2 RP11-567G24.1 RP11-336N8.3 PSTPIP1 RP11-42D20.1 CCL3 RP11-705C15.2
RP11-217O12.1 RPA2 TRGC2 PPP3CC SPON2 ABHD17A TXK PTGDR PPIAP2 SIPA1 MATK CKS1BP6 FASLG SLC15A4 KLRC4 PATL2 GIMAP1-GIMAP5 RP3-522P13.1 HLA-C VN2R19P MAT2B TRBJ2-7 IL27RA AC007318.5 NT5CP2
MTCO2P2 TRBJ2-1 HNRNPA1P67 TXNIP CD8A PTK2B AC026271.5 ACAP1 DOK2 TAPBP GIMAP6 ACTR3 AC005838.2 ST8SIA4 SNAI3 VN1R82P FGD3 RASA2 HCG4P3 TNFRSF1B TOMM20P2 TRGJP PTPN7 BRD9P2 CCDC69

Transcription factor: TBX21 (T-box transcription factor 21)
